metanephric capsule specification
Macaca mulatta, Gene Ontology annotations

The regionalization process in which the identity of the metanephric capsule is specified. Identity is considered to be the aggregate of characteristics by which a structure is recognized.

Identifier: GO:0072267
Parent terms: is a renal capsule specification; is a pattern specification involved in metanephros development; part of metanephric capsule formation
Aspect: biological process
Evidence codes: IEA electronic annotation

Genes annotated directly (1):
- FOXD1 (forkhead box D1): involved in, IEA
